Organism: Homo sapiens
Source: singleCellBase
Tissue: Retina

Markers, PMID 31075224 (1):
RLBP1

Cell type: Gial cells, Retina
Papers: Molecular characterization of foveal versus peripheral human retina by single-cell RNA sequencing
